AMT
Homo sapiens, Harmonizome dataset Pathway Commons Protein-Protein Interactions

aminomethyltransferase. This gene encodes one of four critical components of the glycine cleavage system. Mutations in this gene have been associated with glycine encephalopathy. Multiple transcript variants encoding different isoforms have been found for this gene. [provided by RefSeq, Sep 2011] (NCBI Entrez Gene Database, 275)

Link: http://www.ncbi.nlm.nih.gov/gene/275
Set type: interacting protein
Association: protein-protein associations from low-throughput or high-throughput protein-protein interaction data
Measurement: association by data aggregation

Genes (23):
BAG2, BAG3, BAG4, DNAJA1, DNAJA2, DNAJB12, DNAJB6, DNAJC9, FLYWCH2, GABRB1, HNF4A, HSPA2, HSPA4, HSPA4L, HSPA8, HSPBP1, HSPH1, HYOU1, ONECUT1, SEC24C, ST13, STUB1, TUBA1A
